RPS6KA5 (ribosomal protein S6 kinase A5)
Homo sapiens, KEA3, PhosD.All library

Content: substrates predicted by PhosD

Predicted substrates (688):
ABL1, ACTN1, ACTN4, ACVR1B, AFAP1, AJUBA, AKAP13, AKT1, AKT3, ALK, ANKHD1, ANKIB1, APBA2, APBB1, APC, APLF, AR, ARHGAP32, ARHGAP9, ARHGEF10L, ARHGEF2, ARHGEF5, ARRB1, ARRB2, ASH1L,
ATF1, ATF2, ATF3, ATF4, ATF6, ATF7IP, ATM, ATR, ATXN1, AURKA, AURKB, AURKC, BARD1, BAZ1B, BCL3, BIN1, BMI1, BMX, BRAF, BRCA1, BTK, CACNB2, CAMK1, CAMK1D, CAMK2A,
CAMK2B, CAMK2D, CAMK4, CAMKK2, CAND1, CAPN1, CAPN2, CAPNS1, CBLB, CD19, CD2AP, CD79A, CDC6, CDC7, CDK1, CDK16, CDK2, CDK4, CDK6, CDK7, CDK9, CDKN2A, CEBPA, CEBPB, CEBPD,
CEBPZ, CENPA, CENPB, CEP120, CETN1, CHD3, CHD4, CHD7, CHEK1, CHEK2, CHFR, CHUK, CILK1, CIRBP, CLTC, CNTN2, COP1, COPS2, CPSF7, CREB1, CREM, CRIP2, CRK, CRKL, CSE1L,
CSF2RB, CSK, CSNK1A1, CSNK1G1, CSNK1G2, CSNK2A1, CSNK2A2, CTNNB1, CTNNBL1, CTTN, CUL1, CUL2, CUL3, CUL4A, CUL4B, CUL5, CYTH1, DAB2, DAPK1, DAPK3, DCAF1, DCC, DMPK, DNAJC2, DNMT1,
DOCK5, DPF1, DPF2, DPF3, DTX3L, DYRK1A, DYRK1B, DYRK2, DZIP3, E2F1, ECT2, EEF2K, EGFR, EHMT1, EHMT2, EIF1AD, EIF1AY, EIF2AK2, EIF2S1, ELAVL1, ELK1, ENAH, EPHA3, EPHA5, EPOR,
ERBB2, ERF, ESR1, ESR2, ESRRA, ETS1, EWSR1, EZH2, FCGR2B, FER, FES, FGFR1, FGFR2, FGFR3, FGFR4, FGR, FHL1, FHL2, FHL3, FHL5, FLNA, FLT1, FN1, FOS, FOSL1,
FOXA1, FOXO1, FOXO3, FOXP1, FRS2, FUS, FYN, GAB1, GAB2, GABPA, GABPB1, GATA1, GATA2, GATA4, GATAD1, GATAD2A, GATAD2B, GCA, GCN1, GHR, GPRASP2, GRB10, GRB2, GRK2, GSK3A,
GSK3B, GTF2E2, GTF2F2, GTF2H1, H1-1, H1-2, H1-5, H2AC20, H2AC25, H2AC4, H2AX, H2AZ1, H2BC21, H2BC26, H2BC3, H3-4, H3C1, H3C13, H4C16, HACE1, HCK, HIC1, HIPK3, HLA-A, HLA-B,
HLCS, HNF1A, HNF1B, HNF4A, HNRNPA2B1, HNRNPD, HNRNPL, HNRNPLL, HNRNPM, HOXC11, HOXD4, HPCAL1, HSF1, HSF4, HSFX1, HTT, IBTK, ICAM1, IFNAR1, IFNAR2, IFNGR1, IGF1R, IGSF8, IKBKB, IKBKE,
IL1RAP, IL22RA1, IL23R, IL27RA, IL2RB, IL2RG, IL6R, IL6ST, IL7R, INPP5D, INSR, IPO4, IPO8, IRAK1, IRF1, IRF2, IRF3, IRF5, IRF7, IRF8, IRF9, IRS1, IRS4, IRX4, ISL1,
ITCH, ITGB4, ITK, ITSN1, JAK1, JAK2, JAK3, JUN, JUND, KARS1, KAT6A, KAT6B, KCNIP3, KCNJ12, KCNJ4, KCTD12, KCTD15, KDM1A, KDR, KEAP1, KIT, KLHL12, KLHL8, KPNA1, KPNA2,
KPNA3, KPNA6, KSR1, KSR2, LASP1, LCK, LCP1, LEPR, LGALS3BP, LIFR, LIMD1, LIMK1, LIMS1, LMO4, LRRK2, LRSAM1, LYN, LZTR1, MACF1, MACROH2A1, MAFA, MAFB, MAFK, MAP2K1, MAP2K2,
MAP2K4, MAP2K6, MAP3K1, MAP3K10, MAP3K13, MAP3K20, MAP3K3, MAP3K7, MAP3K8, MAP4K1, MAPK1, MAPK10, MAPK12, MAPK14, MAPK3, MAPK6, MAPK8, MAPK9, MAPKAPK2, MAPKAPK5, MATR3, MCM2, MCM4, MCM5, MCM6,
MCM7, MDC1, MDM4, MEIS1, MEOX2, MET, METAP2, MKNK1, MKNK2, MKRN3, MMS19, MNAT1, MPHOSPH8, MPP3, MST1R, MSX2, MTA1, MTA2, MTOR, MTPN, MYB, MYBBP1A, MYEF2, NACC2, NARS1,
NBN, NCAM1, NCF4, NCK1, NCOR1, NCOR2, NEK1, NEK2, NFE2L2, NFKB1, NFKB2, NFKBIA, NFKBIB, NFKBIE, NFKBIZ, NIN, NKX2-1, NLK, NMI, NOC2L, NOMO1, NOMO2, NOTCH1, NOXA1, NR0B2,
NR1H2, NR1H3, NR1H4, NR1I2, NR2C1, NR2C2, NR2E3, NR3C1, NR4A1, NR4A2, NR5A1, NR5A2, NSD1, NSD2, NSD3, NTRK3, NUCLEOLIN, NUMB, NUMBL, NUP153, NXPE4, OPCML, ORC1, OTX2, PACSIN3,
PAK1, PAK2, PARP10, PASK, PBRM1, PDCD11, PDGFRA, PDGFRB, PDLIM1, PDLIM2, PDPK1, PDX1, PECAM1, PGR, PHF21A, PHOX2A, PIK3CA, PIK3CB, PIK3R1, PIM1, PIM2, PLA2G4A, PLCB1, PLCG1, PLD2,
PLEKHA5, PLEKHB1, PLK1, PLK3, PLXND1, PML, POGZ, POT1, POU2F1, PPARA, PPARD, PPARG, PPARGC1A, PPIE, PPP1R13L, PPP1R8, PPP2R1A, PPP2R1B, PPP2R5A, PPP2R5B, PPP2R5C, PRAM1, PRKAA1, PRKACA, PRKACB,
PRKACG, PRKCA, PRKCB, PRKCD, PRKCE, PRKCQ, PRKCZ, PRKDC, PRKG1, PSMD10, PSMD2, PTBP1, PTK2, PTK2B, PTPN11, PTPN13, PTPN21, PTPN6, PTPRB, PTPRT, PUM1, PXN, RAF1, RAG1, RAPGEF4,
RARA, RARB, RARG, RASGRP3, RASSF1, RBFOX1, RBFOX2, RBM17, RBM26, RBPJ, RBPMS, RCHY1, RCN1, RCOR1, REL, RELA, RELB, RET, RFX3, RHOXF2, RIOK2, RNF11, RNF111, RNF19A, RNF2,
RNF25, RNF31, ROBO2, RORC, RPA1, RPA2, RPA3, RPA4, RPS6KA1, RPS6KA2, RPS6KA3, RPS6KA4, RPS6KA5, RPS6KA6, RPS6KB1, RPTOR, RUFY1, RUNX1, RUNX2, RXRA, RXRB, RXRG, RYBP, RYK, RYR1,
RYR2, SCAF11, SEMA4G, SETD1B, SFPQ, SGK1, SH2D1A, SH2D3C, SH2D4A, SH3GLB1, SH3KBP1, SHANK1, SHANK3, SHC1, SIK1, SIX3, SIX5, SKI, SMAD1, SMAD2, SMAD3, SMAD4, SMAD6, SMARCA1, SMARCA5,
SMARCC1, SMARCC2, SMARCD3, SMURF1, SMURF2, SNIP1, SNRNP70, SOCS1, SOCS6, SOCS7, SORBS3, SOS1, SPEN, SPI1, SPTAN1, SPTBN1, SRC, SRI, SRSF7, STAC2, STAM2, STAP2, STAT1, STAT2, STAT3,
STAT4, STAT5A, STAT5B, STAT6, STK11, SYK, SYT1, TAF11, TAF12, TAF13, TAF15, TAF2, TAF4, TAF4B, TAF6, TAF8, TAF9, TAF9B, TBK1, TEC, TERF1, TERF2IP, TGIF1, TGM2, THRA,
THRB, TIAL1, TIAM1, TNIK, TNKS2, TNPO1, TOLLIP, TONSL, TP53, TP53BP2, TP63, TP73, TRAF2, TRAF3, TRAF6, TRIB3, TRIM21, TRIM22, TRIM24, TRIM28, TRIM32, TRIM38, TRIM41, TRIM46, TRIM55,
TRIP10, TRIP6, TRPM7, TSC2, TSSK4, TSSK6, TYK2, U2AF2, UBQLN1, UHRF1, UHRF2, UNC119, UNK, VASP, VAV1, VCAM1, VDR, VSNL1, VSTM2L, WAS, WNK1, WTIP, XIAP, XPO1, YBX1,
YBX3, ZBTB16, ZBTB25, ZBTB32, ZBTB7A, ZBTB7B, ZDHHC17, ZEB2, ZFHX3, ZHX1, ZHX2, ZHX3, ZYX
